# macrophage migration inhibitory factor receptor complex

Organism: Sus scrofa
Source: Gene Ontology annotations
Aspect: cellular component
Evidence codes: IBA biological aspect of ancestor; IEA electronic annotation

A protein complex that binds macrophage migration inhibitory factor. Comprises CD74 and CD44 cell surface proteins.

Genes annotated directly (2):
- CD44 (CD44 molecule): part of, IBA; IEA
- CD74 (CD74 molecule): part of, IEA

Identifier: GO:0035692
Parent terms: is a signaling receptor complex
